movement disease
Saccharomyces cerevisiae S288C, Alliance of Genome Resources disease annotations

A brain disease that is characterized by a clinical syndrome of either hyperkinetic movement or hyperkinetic movement unrelated to weakness or spasticity.

Identifier: DOID:480
Synonyms: Dyskinesia Syndrome; dyskinesia syndromes; Etat Marbre; Movement Disorder; Movement Disorders; Movement Disorder Syndrome
Parent terms: is a central nervous system disease; is a brain disease
Child terms with annotated genes: guanidinoacetate methyltransferase deficiency (1); Parkinsonism (127); congenital mirror movement disorder (1); neurodevelopmental disorder with involuntary movements (1); choreatic disease (48); Stiff-Person syndrome (1); Angelman syndrome (2); pantothenate kinase-associated neurodegeneration (1); multiple system atrophy (8); dystonia (30); progressive supranuclear palsy (2); Wilson disease (5); Dyskinesias (170)
Evidence codes: IEA electronic annotation; ISS sequence or structural similarity

Associated genes (4):
- PMC1 (calcium-transporting ATPase PMC1): implicated via orthology, IEA based on Atp2b3 (Rno)
- MIP1 (DNA-directed DNA polymerase gamma MIP1): implicated via orthology, IEA based on POLG (Hsa)
- ATP6 (F1F0 ATP synthase subunit a): implicated via orthology, IEA based on MT-ATP6 (Hsa)
- MSW1 (tryptophan--tRNA ligase MSW1): implicated, ISS based on WARS2 (Hsa) PMID:39230874

Further genes annotated to more specific terms (274):
ABP1, ACO1, ACT1, AFG3, AI4, AI5_ALPHA, AKL1, AKR1, AKR2, ALA1, AMD2, APL4, ARC18, ARH1, ARK1, ATG18, ATG21, ATG5, ATG7, ATG9, ATM1, ATP2, BDF1, BDF2, BNA1,
BNA6, BNI4, BOS1, BRF1, BUD16, BUD17, BZZ1, CAB1, CAT5, CCC2, CCH1, CDC11, CDC3, CDC55, CEX1, CNE1, COQ1, COQ2, COQ4, COQ5, COQ6, COQ8, COQ9, COR1, COT1,
COX1, COX10, COX2, CTA1, CTR2, CTR3, CTR86, CTT1, CYC1, CYC7, CYM1, DAL5, DIC1, DML1, DNM1, DRN1, DRS2, ECM10, EFT1, EFT2, ELO2, ELO3, ENO1, ENV9, ETR1,
FOL2, FOX2, FPR1, FPR2, FRE7, FRQ1, FUS3, FZO1, GEM1, GFA1, GLN1, GLO2, GLO4, GLR1, GPA1, GRX1, GRX2, GSH2, GSY1, GSY2, GTT2, HDA1, HLJ1, HMG1, HMG2,
HMX1, HNT3, HOG1, HRD3, HRT3, HSF1, HSP31, HSP32, HSP33, HSP60, HST1, HUL4, HUL5, IKS1, IME2, IME4, INP51, INP52, INP53, IST2, JHD2, KRS1, KSS1, LAC1, LIP2,
LTE1, MAS1, MAS2, MDJ2, MDM1, MEC1, MGM1, MIX17, MRE11, MRK1, MSM1, NHP10, NHX1, NMA111, NOP56, NPL3, NRE1, NSP1, NTE1, NUP57, NUS1, OGG1, OLI1, PAM18, PBP1,
PDE2, PEP5, PGI1, PGK1, PKC1, POL30, POR1, POR2, PPH21, PPH22, PRE3, PRK1, PRS1, PRS2, PRS3, PRS4, PSD1, PUF3, RAD51, RET1, RFC1, RGD2, RIM11, RMT2, RPO31,
RPT2, RRD1, RRD2, RRN3, RRS1, RUB1, RUD3, SAC6, SCH9, SCS3, SDH1, SDH9, SEC18, SEC22, SEC4, SEN1, SFA1, SGF73, SHQ1, SHS1, SIL1, SIN3, SIR2, SIS1, SKO1,
SLM3, SMB1, SMF1, SMF2, SMF3, SMY2, SNC1, SNF1, SNO4, SNT1, SOA1, SOD1, SOD2, SPC2, SPT15, SSA1, SSA2, SSA3, SSA4, SSC1, SSE1, SSE2, SSM4, STV1, SWA2,
SYH1, SYP1, TAF1, TAF14, TAH1, TCA17, TDP1, TEL1, THG1, THI73, TIF4631, TIM13, TIM8, TNA1, TOP1, TPP1, TSA1, TSA2, TUB1, TUB2, TUB3, UGA1, VAC14, VAS1, VPH1,
VPS13, VPS16, VPS27, VPS30, VPS34, VPS35, VPS41, VPS73, VVS1, WHI2, YAK1, YFH1, YFT2, YHP1, YHR022C, YIF1, YIM1, YMR084W, YMR085W, YNR064C, YPK9, YTA12, YUH1, ZRC1
